# response to linoleic acid (GO:0070543)

Organism: Mus musculus
Source: miEAA, GO Annotations indirect mature

microRNAs (2):
- mmu-miR-201-5p
- mmu-miR-29a-3p
